Organism: Homo sapiens
Source: miEAA, GO Annotations indirect mature

microRNAs (11):
hsa-miR-4704-5p hsa-miR-4660 hsa-miR-487a-3p hsa-miR-134-5p hsa-miR-3944-5p hsa-miR-1301-3p hsa-miR-655-3p hsa-miR-5690 hsa-miR-3912-5p hsa-miR-487b-3p hsa-miR-5047

microRNA set: planar cell polarity pathway involved in axis elongation (GO:0003402)
